microRNA set: Hepatic Stellate Cell Differentiation
Species: Homo sapiens
Database: miEAA, TAM Function precursor

microRNAs (5):
- hsa-let-7b
- hsa-let-7f-1
- hsa-let-7f-2
- hsa-mir-122
- hsa-mir-92b
